# resistance to chemicals: increased (formaldehyde)

Organism: Saccharomyces cerevisiae S288C
Source: Saccharomyces Genome Database phenotype annotations

Genes whose perturbation gives this phenotype (9):
- COG6 (Golgi transport complex subunit COG6): null, homozygous diploid, competitive growth, increased resistance to genotoxic agent FA at all inhibitory concentrations tested: IC10 (2.272 mM), PMID:34843885
- RRP8 (25S rRNA (adenine645-N1)-methyltransferase): null, homozygous diploid, competitive growth, increased resistance to genotoxic agent FA at all inhibitory concentrations tested: IC10 (2.272 mM), PMID:34843885
- CDC45 (DNA replication initiation factor CDC45): null, heterozygous diploid, increased resistance to genotoxic agent FA at high inhibitory concentrations with an IC50 of 4.30 mM PMID:34843885
- RRD2 (peptidylprolyl isomerase RRD2): null, homozygous diploid, increased resistance to genotoxic agent FA at high inhibitory concentrations with an IC50 of 3.80 mM PMID:34843885
- SFA1 (bifunctional alcohol dehydrogenase/S-(hydroxymethyl)glutathione dehydrogenase): overexpression, classical genetics PMID:7689168; dominant negative, classical genetics PMID:23307895
- OPI11 (Dubious open reading frame; unlikely to encode a functional protein, based on available experimental and comparative sequence data; largely overlaps verified gene RPL43A/YPR043W; deletion confers sensitivity to GSAO): null, homozygous diploid, competitive growth, increased resistance to genotoxic agent FA at all inhibitory concentrations tested: IC10 (2.272 mM), PMID:34843885
- JJJ1 (Jjj1p): null, homozygous diploid, increased resistance to genotoxic agent FA at high inhibitory concentrations with an IC50 of 4.44 mM PMID:34843885; null, homozygous diploid, competitive growth, increased resistance to genotoxic agent FA at all inhibitory concentrations tested: IC10 (2.272 mM), PMID:34843885
- PEX32 (Pex32p): null, homozygous diploid, competitive growth, increased resistance to genotoxic agent FA at all inhibitory concentrations tested: IC10 (2.272 mM), PMID:34843885
- VPS74 (Vps74p): null, homozygous diploid, increased resistance to genotoxic agent FA at high inhibitory concentrations with an IC50 of 3.47 mM PMID:34843885

Parent terms: is a resistance to chemicals: increased
